# Apo A-I deficiency

Organism: Homo sapiens
Source: Enrichr library Rare Diseases AutoRIF ARCHS4 Predictions
Set type: genes associated with a disease
Resource: https://amp.pharm.mssm.edu/geneshot/

Genes (200):
FGL1, ACOX2, SBNO2, C4BPA, ARHGEF10L, C8B, BCL3, KNG1, C1QC, PLG, F11, HGD, HPX, HRG, MBL2, ACAA1, ANG, VTN, ASGR2, C2, MTND4P20, ABCB4, FLVCR2, SERPINA1, SLC38A3,
C8A, ARG1, SLC22A7, EHD1, F5, DPYS, TDO2, NR1H4, PXDC1, MMP19, HAO2, TNIP1, NINJ1, RP5-966M1.6, SPSB1, NAGLU, SQOR, CYP2C9, CEBPB, LILRB4, GRN, ZC3H12A, F9, PCK2, NUCB1,
SIGLEC1, SERPIND1, TF, APCS, GRINA, FCGRT, AOX1, MST1, CFB, SLC2A2, C3, ORM1, SELENOP, SLC28A1, MGAT1, SLCO1B1, ABCD1, ALB, RXRA, BAAT, ITIH4, SIRPA, APOH, PLAUR, C4B,
CYP2E1, OAF, ITIH3, FGG, GAA, SLC15A3, AGT, SLC25A47, ITIH1, HAO1, AFM, HPR, APOC4-APOC2, MAN2B1, TOM1, CD68, APOA5, TGOLN2, PROC, SRC, ACSL1, SAA4, UGT2B4, CTSZ, TMBIM1,
ICAM1, HEXB, HP, OSGIN1, HSD17B6, PRODH2, CYP4F2, ABCG8, H6PD, UGT2B7, SPHK1, UGT2B10, TICAM1, PON1, PAH, ACSM5, C4A, HPD, PSAP, AGXT, FGB, CTSD, CYP27A1, SEC16B, C1RL,
GNS, TMEM127, OTC, RAB20, F2, FTL, HGFAC, SERPINF2, CYP4A11, SERPINC1, FTCD, CTSA, SLC22A1, EPHX1, BHMT2, APOC1, C1S, CYP2D6, SDF4, MAPKAPK2, CTSB, IL13RA1, RNF19B, ACP2, ASL,
AKR1C4, F7, NR1I2, C9, EMILIN2, F13B, CFHR2, OGFR, GYS2, PFKFB3, G6PC1, C6, GJB1, RP4-608O15.3, A1CF, CREG1, ALDH4A1, HNMT, TMEM176A, HPN, LAMP1, CFHR5, C3P1, POR, MAT1A,
TNS3, RBP4, ADH1A, CYP2C8, MLXIPL, XXBAC-BPG116M5.17, PC, APOC2, FGA, AMPD3, C5, AMBP, ADH6, ORM2, INHBC, CYP8B1, CPB2, SERPINA4, UGT1A4, SDS, APOC3, SLCO2B1, ANGPTL3, FURIN, GLYCTK
